Disease: pontocerebellar hypoplasia type 1F
Species: Homo sapiens
Database: Rat Genome Database disease ontology annotations
Description: A pontocerebellar hypoplasia type 1 characterized by hypotonia, global developmental delay, poor overall growth, and dysmorphic facial features that has material basis in homozygous or compound heterozygous mutation in the EXOSC1 gene on chromosome 10q24.1.
Identifier: DOID:0112331
Synonyms: PCH1F
Parent terms: is a autosomal recessive disease; is a pontocerebellar hypoplasia type 1
Evidence codes: IAGP association of genotype and phenotype

Genes annotated directly (1):
- EXOSC1 (exosome component 1): IAGP from ClinVar; IAGP from OMIM
